Regulon: MYB108 binding targets
Species: Arabidopsis thaliana
Database: Plant Cistrome DAP-seq (O'Malley et al. 2016)
Family: MYB
Product: myb domain protein 108
GEO sample: GSM1925410
Assay: DAP-seq on native, methylated leaf genomic DNA
Peaks: 2175
Target rule: peak summit from 1,000 bp upstream to 200 bp downstream of the gene start

Genes with a peak near their start (862):
AAE12, AAE16, ABCG16, ABCG23, ABCG32, ABCG6, ABCI13, ABIL2, ABO5, ACA.l, ACA11, ACBP6, ACLA-2, ACR12, ACT12, ACX2, ADT6, AGL61, AIP2, AKR2B, AL2, ALDH3H1, AOP3, APC4, APR1,
APY1, arpc2b, ASB1, AT1G01350, AT1G01570, AT1G05270, AT1G05290, AT1G05450, AT1G05860, AT1G06340, AT1G06550, AT1G06560, AT1G06645, AT1G06650, AT1G07210, AT1G07220, AT1G07270, AT1G10150, AT1G10417, AT1G10440, AT1G11440, AT1G12000, AT1G12211, AT1G14430, AT1G14670,
AT1G15002, AT1G15010, AT1G15385, AT1G17430, AT1G18550, AT1G18560, AT1G18720, AT1G19140, AT1G20460, AT1G21440, AT1G21530, AT1G21800, AT1G23450, AT1G24140, AT1G24560, AT1G27695, AT1G29290, AT1G30080, AT1G30590, AT1G31400, AT1G32280, AT1G32920, AT1G32928, AT1G33265, AT1G33480,
AT1G34418, AT1G35180, AT1G35181, AT1G35420, AT1G36320, AT1G36970, AT1G36990, AT1G42480, AT1G44542, AT1G44970, AT1G45229, AT1G45231, AT1G45242, AT1G47330, AT1G47450, AT1G47530, AT1G47940, AT1G48450, AT1G48460, AT1G49260, AT1G49990, AT1G50750, AT1G51310, AT1G51745, AT1G51970,
AT1G52070, AT1G52620, AT1G52820, AT1G52825, AT1G53550, AT1G54215, AT1G54840, AT1G56040, AT1G56045, AT1G56140, AT1G56242, AT1G57660, AT1G58060, AT1G58070, AT1G58310, AT1G59453, AT1G60095, AT1G60400, AT1G60410, AT1G61490, AT1G61670, AT1G61960, AT1G62863, AT1G63070, AT1G63230,
AT1G64180, AT1G64680, AT1G67020, AT1G67635, AT1G67700, AT1G68030, AT1G68040, AT1G68710, AT1G69890, AT1G70400, AT1G70570, AT1G71710, AT1G72141, AT1G72240, AT1G72820, AT1G73066, AT1G73350, AT1G74640, AT1G74820, AT1G75290, AT1G75370, AT1G76065, AT1G76070, AT1G76170, AT1G76270,
AT1G76550, AT1G76878, AT1G77520, AT1G78030, AT1G78922, AT1G79640, AT1G79710, AT1G80380, AT1G80745, AT2G01010, AT2G01023, AT2G01460, AT2G01600, AT2G03560, AT2G05060, AT2G05812, AT2G06000, AT2G06002, AT2G08986, AT2G14860, AT2G14870, AT2G15590, AT2G16870, AT2G18110, AT2G18465,
AT2G18560, AT2G18720, AT2G19385, AT2G20921, AT2G21430, AT2G21500, AT2G21990, AT2G22530, AT2G24580, AT2G24645, AT2G25530, AT2G26690, AT2G26750, AT2G27940, AT2G29040, AT2G29340, AT2G29600, AT2G29710, AT2G30350, AT2G30362, AT2G30680, AT2G30720, AT2G30730, AT2G31141, AT2G31210,
AT2G31730, AT2G32190, AT2G32430, AT2G33175, AT2G33510, AT2G33520, AT2G33705, AT2G33710, AT2G34186, AT2G34190, AT2G34357, AT2G34590, AT2G35580, AT2G35585, AT2G36280, AT2G36290, AT2G36295, AT2G36770, AT2G37130, AT2G37200, AT2G37478, AT2G37480, AT2G38152, AT2G38240, AT2G38350,
AT2G38780, AT2G38823, AT2G40004, AT2G40008, AT2G40070, AT2G40116, AT2G40290, AT2G41170, AT2G41473, AT2G41600, AT2G41610, AT2G41640, AT2G42130, AT2G42310, AT2G42835, AT2G43870, AT2G43871, AT2G44130, AT2G44280, AT2G44430, AT2G44630, AT2G45685, AT2G46230, AT2G46550, AT2G47500,
AT3G02420, AT3G02880, AT3G02890, AT3G03610, AT3G03700, AT3G04525, AT3G04540, AT3G05050, AT3G05390, AT3G05400, AT3G05425, AT3G05640, AT3G05725, AT3G05858, AT3G06390, AT3G06440, AT3G06620, AT3G07090, AT3G07910, AT3G09010, AT3G09450, AT3G09630, AT3G09980, AT3G10290, AT3G10300,
AT3G10320, AT3G10880, AT3G11100, AT3G13660, AT3G13760, AT3G14395, AT3G14560, AT3G14960, AT3G15070, AT3G15080, AT3G16712, AT3G16880, AT3G17130, AT3G17570, AT3G18250, AT3G18870, AT3G19370, AT3G20180, AT3G20557, AT3G21330, AT3G21340, AT3G22142, AT3G22180, AT3G22810, AT3G22910,
AT3G23245, AT3G25150, AT3G26630, AT3G26730, AT3G27200, AT3G27500, AT3G28216, AT3G28220, AT3G28420, AT3G28460, AT3G28480, AT3G29010, AT3G29180, AT3G29630, AT3G30370, AT3G41762, AT3G41768, AT3G41979, AT3G42628, AT3G42630, AT3G44330, AT3G44850, AT3G45040, AT3G45050, AT3G45570,
AT3G45620, AT3G45770, AT3G45840, AT3G47342, AT3G48180, AT3G48510, AT3G48675, AT3G48840, AT3G49440, AT3G49840, AT3G50690, AT3G50764, AT3G51400, AT3G51660, AT3G51670, AT3G52285, AT3G52900, AT3G54250, AT3G54910, AT3G54980, AT3G55170, AT3G55180, AT3G55230, AT3G55672, AT3G57200,
AT3G57890, AT3G58220, AT3G58330, AT3G59300, AT3G60340, AT3G60770, AT3G60780, AT3G61113, AT3G61310, AT3G61320, AT3G61723, AT4G00695, AT4G00880, AT4G00920, AT4G01671, AT4G01920, AT4G03380, AT4G03405, AT4G03420, AT4G03827, AT4G05460, AT4G06599, AT4G08210, AT4G09810, AT4G10430,
AT4G10510, AT4G11393, AT4G12380, AT4G13130, AT4G13860, AT4G14120, AT4G14190, AT4G14368, AT4G15010, AT4G15020, AT4G16146, AT4G16630, AT4G16695, AT4G16830, AT4G17680, AT4G19645, AT4G20300, AT4G21323, AT4G21620, AT4G21630, AT4G21650, AT4G22320, AT4G22390, AT4G22485, AT4G23370,
AT4G24070, AT4G24130, AT4G24370, AT4G24380, AT4G25030, AT4G25320, AT4G25885, AT4G26940, AT4G27570, AT4G27595, AT4G28000, AT4G28340, AT4G28350, AT4G29970, AT4G30470, AT4G31320, AT4G32295, AT4G32360, AT4G33080, AT4G33865, AT4G33905, AT4G33910, AT4G35080, AT4G35589, AT4G35980,
AT4G36420, AT4G37290, AT4G37295, AT4G37483, AT4G39470, AT4G39795, AT4G39952, AT4G39970, AT4G40011, AT4G40040, AT4G40042, AT5G02160, AT5G03120, AT5G03250, AT5G03970, AT5G04750, AT5G04885, AT5G05820, AT5G07020, AT5G07571, AT5G07675, AT5G08075, AT5G10160, AT5G11460, AT5G11600,
AT5G12440, AT5G12460, AT5G13660, AT5G14150, AT5G14160, AT5G15200, AT5G16160, AT5G16170, AT5G16720, AT5G16740, AT5G17900, AT5G18720, AT5G18940, AT5G19030, AT5G19060, AT5G19485, AT5G19670, AT5G22080, AT5G23170, AT5G23390, AT5G23920, AT5G23970, AT5G24350, AT5G24430, AT5G24610,
AT5G25820, AT5G25970, AT5G26620, AT5G26690, AT5G26700, AT5G27330, AT5G27340, AT5G27889, AT5G27890, AT5G27920, AT5G27930, AT5G27970, AT5G28000, AT5G28500, AT5G32619, AT5G33399, AT5G35690, AT5G35695, AT5G35930, AT5G36300, AT5G37200, AT5G37485, AT5G37490, AT5G37940, AT5G38320,
AT5G38720, AT5G38730, AT5G38890, AT5G38960, AT5G39220, AT5G39230, AT5G39520, AT5G40340, AT5G41690, AT5G42223, AT5G42232, AT5G42610, AT5G42895, AT5G43100, AT5G43403, AT5G43530, AT5G43930, AT5G44220, AT5G44360, AT5G44730, AT5G45020, AT5G45360, AT5G45760, AT5G46115, AT5G47510,
AT5G48530, AT5G49665, AT5G50000, AT5G50020, AT5G50740, AT5G50801, AT5G51140, AT5G51260, AT5G51390, AT5G51510, AT5G51740, AT5G52380, AT5G53150, AT5G53420, AT5G53451, AT5G53930, AT5G54148, AT5G55010, AT5G56365, AT5G56770, AT5G58540, AT5G58620, AT5G59460, AT5G59470, AT5G60580,
AT5G60710, AT5G61300, AT5G61865, AT5G62350, AT5G63350, AT5G65030, AT5G65120, AT5G65550, AT5G65620, AT5G66550, AT5G67455, AT5G67610, ATA1, ATE2F2, ATG2, ATG8C, ATL2, ATL8, AtLEA4-1, ATPXG2, ATR2, B ALPHA, BASS2, BBD1, BBX8,
BCDH BETA1, BCE2, BETA-UP, BRG3, BUB3.1, CAP1, CB5-B, CBL1, CCD1, CcdA, CCoAOMT1, CDC2, CDEF1, CDKD1;1, CEL5, CHR11, CINV1, CIP4, CIPK18, CKB2, CKL2, CLE6, CLPP4, COBL1, COL5,
COP9, CP12-3, CPK14, CPK23, CPK27, CRK, CRK1, CRK37, CRLK1, CTF7, cwINV4, CYP707A1, CYP709B3, CYP71B14, CYP721A1, CYP72A14, CYP76C3, CYP81D5, CYP81F4, CYP83A1, CYP86A4, CYP96A11, CYP96A9, CYSC1, DDB1B,
DIR1, DMS11, DREB19, DSEL, DSS1(V), ECT1, EIF4G, EIP9, EMB1144, EMB1789, EMB2024, EMB2745, EMB2765, EMB2775, EP1, ERD15, ESP, EXP3, EXPB1, FAD6, FANCM, FBA6, FC2, FD3, FdC2,
FHY3, FIB, FKBP12, FMN/FHY, G18F, G2484-1, GA2OX6, GAD4, GASA5, GATL5, GEA6, GH9B8, GLB1, GLYI4, GolS10, GPAT5, GPAT7, GPX5, GSTL2, GTR2, GUN1, HAG2, HDA15, HKL1, HMG,
HMG1, HSFA1E, HSL2, IAA15, ILA, ILL6, IMPA-7, IP5PI, IP5PII, IQD3, IREG3, IRX3, KAB1, KAT5, KEA1, LACS9, LBD1, LBD20, LCR27, LCR80, LCR82, LINC2, LOG2, LOG5, LOX6,
LPR1, LRB1, LRX3, LUP5, LWD2, LYK3, LysoPL2, MAPKKK18, MAPR3, MC4, MCC1, MCM9, MED19A, MED6, MEE3, MEF21, MES16, Mfl1, MFP2, MIOX1, MIR413, MIR835, MMT, MPK1, MPK9,
MRH1, MSP2, MT1C, MTHFR1, MTM1, MYB3, MYB60, MYB84, MYB89, MYR2, NAC076, NADK3, NF-YA6, NGA1, NGA2, NHX8, NIP4;2, NIT1, NPGR2, NPSN13, NRPD2A, NSL1, NUDT24, NUDT5, OPR2,
OTS2, PANK2, PDF1A, PELPK2, PEN2, PES1, PEX3-1, PGR5, PHI-1, PHT1;4, PIP1;4, PIRL2, PLC1, PLDALPHA2, PMEPCRF, PMR6, PMT6, PnsB4, POB1, POLA2, POM1, PP2-A13, PP2-B14, PP2A-2, PRB1,
PRHA, PRK4, PROPEP3, PROPEP6, PSL4, PSRP6, PTAC18, PTR6, PUP8, QRT3, QWRF8, RAB8, RBL5, RECQSIM, RIE1, RKD5, ROPGEF5, RPS2, RPS5, RRA1, RRA2, RTFL15, RWP1, S1P, SAP130b,
SCP2, SEC15B, SEP2, SERAT1;1, SGR9, SIEL, SKL2, SKP1, sks5, SNL6, SNOR77, SNRK2.7, SP1L4, SPK1, SPL11, SQP1, SULTR1;2, SVB, SWEET13, SWEET14, SWEET9, SYP132, SYTD, TET14, TET16,
THA2, THFS, Tic20-IV, Tic62, TIL1, TIM, TIM44-2, TLP1, TPR2, TPX2, TRX-M4, TRY, TTN5, TUA3, ty2, UBC17, UBC8, UBQ3, UGT73B2, UGT73B4, UGT74F1, UMAMIT1, UMAMIT2, UTR6, UXS5,
VEP1, WIH2, WLIM1, WNK2, WRI4, WRKY56, XK-2, XTH25, XTH3, YLMG1-2, ZF1, ZF2
